Shu complex
Arabidopsis thaliana, Gene Ontology annotations

A protein complex involved in error-free DNA post-replication repair (PRR). In Saccharomyces cerevisiae the complex contains Csm2p, Psy3p, Shu1p, and Shu2p.

Identifier: GO:0097196
Parent terms: is a protein-containing complex
Aspect: cellular component
Evidence codes: IBA biological aspect of ancestor

Genes annotated directly (1):
- AT3G23255 (tRNA dimethylallyltransferase): part of, IBA
